Disease: familial Mediterranean fever
Species: Mus musculus
Database: Alliance of Genome Resources disease annotations
Description: An autoinflammatory disease characterized by recurrent episodes of fever and acute inflammation of the membranes lining the abdomen, joints and lungs; that has material basis in mutations in the MEFV gene, which encodes the protein pyrin.
Identifier: DOID:2987
Synonyms: benign paroxysmal peritonitis; Familial Paroxysmal Polyserositis; FAMILIAL PERIODIC FEVER; FMF; Periodic Disease; periodic diseases
Parent terms: is a autosomal genetic disease; is a Hereditary Autoinflammatory Diseases
Evidence codes: IEA electronic annotation; TAS traceable author statement

Associated genes (18):
- Abcb1b (ATP-binding cassette, sub-family B member 1B): implicated via orthology, IEA based on ABCB1 (Hsa)
- Adipoq (adiponectin, C1Q and collagen domain containing): marker via orthology, IEA based on ADIPOQ (Hsa)
- Pomc (pro-opiomelanocortin-alpha): implicated via orthology, IEA based on POMC (Hsa)
- Il18 (interleukin 18): marker via orthology, IEA based on IL18 (Hsa)
- Ace (angiotensin I converting enzyme): implicated via orthology, IEA based on ACE (Hsa)
- Igf1 (insulin-like growth factor 1): marker via orthology, IEA based on IGF1 (Hsa)
- Nod2 (nucleotide-binding oligomerization domain containing 2): implicated via orthology, IEA based on NOD2 (Hsa)
- Abcb1a (ATP-binding cassette, sub-family B member 1A): implicated via orthology, IEA based on ABCB1 (Hsa)
- Il6 (interleukin 6): marker via orthology, IEA based on IL6 (Hsa)
- Mefv (Mediterranean fever): implicated, TAS (Mefv<tm1Chae>) PMID:12667444 | implicated via orthology, IEA based on MEFV (Hsa)
- Cyp3a13 (cytochrome P450, family 3, subfamily a, polypeptide 13): implicated via orthology, IEA based on CYP3A4 (Hsa)
- Tlr4 (toll-like receptor 4): implicated via orthology, IEA based on TLR4 (Hsa)
- Serpine1 (serine (or cysteine) peptidase inhibitor, clade E, member 1): implicated via orthology, IEA based on SERPINE1 (Hsa)
- Il1b (interleukin 1 beta): marker via orthology, IEA based on IL1B (Hsa)
- F2 (coagulation factor II): marker via orthology, IEA based on F2 (Hsa)
- Cat (catalase): marker via orthology, IEA based on CAT (Hsa)
- Thbd (thrombomodulin): marker via orthology, IEA based on THBD (Hsa)
- Mthfr (methylenetetrahydrofolate reductase): implicated via orthology, IEA based on MTHFR (Hsa)
